# BERGAPTOL

Organism: Homo sapiens
Source: Probes & Drugs

Targets (6):
- CYP2A6 (cytochrome P450 family 2 subfamily A member 6): biochemical pActivity 4.94
- ALDH1A1 (aldehyde dehydrogenase 1 family member A1): biochemical pActivity 4.55
- CYP3A4 (cytochrome P450 family 3 subfamily A member 4): biochemical pActivity 4.7
- HPGD (15-hydroxyprostaglandin dehydrogenase): biochemical pActivity 4.8
- MAPT (microtubule associated protein tau): biochemical pActivity 4.75
- RORC (RAR related orphan receptor C): biochemical pActivity 4.8
